GO term: extracellular matrix-cell signaling
Species: Homo sapiens
Database: Gene Ontology annotations
Description: Any process that mediates the transfer of information between the extracellular matrix and a cell.
Identifier: GO:0035426
Synonyms: cell-extracellular matrix signalling; extracellular matrix-cell signalling
Parent terms: is a cell communication; is a signaling
Aspect: biological process
Evidence codes: IEA electronic annotation; ISS sequence or structural similarity

Genes annotated directly (4):
- NDP (norrin cystine knot growth factor NDP): involved in, IEA
- LRP5 (LDL receptor related protein 5): involved in, IEA
- FER (FER tyrosine kinase): involved in, ISS; IEA
- FZD4 (frizzled class receptor 4): involved in, IEA
